Organism: Homo sapiens
Source: Enrichr library PanglaoDB Augmented 2021
Set type: marker genes of a cell type
Resource: https://panglaodb.se/

Genes (148):
CCR3 AHR PPARG SLAMF6 IFNG TRAV8-6 TRAV14DV4 TNFRSF4 IL10RA TNFSF11 IL2RA TRBV7-2 HAVCR1 TRBV19 SNX20 CCR10 JAML CD96 CD40LG IL6 TRAV8-2 CSF2 S1PR4 CD2 GIMAP4
BIN2 SASH3 CD3G PYHIN1 CD5 UBASH3A CTLA4 IL4R NKG7 GIMAP2 CD6 RORC LTB TRAV21 CCR8 TRAV4 GPR65 MYO1G TRAV13-1 CD3E IRF4 GATA3 CCR6 SELL CD38
CXCR3 IL18R1 GIMAP5 CCR1 TRAT1 RORA DPP4 GPR171 GPR174 TRBV7-9 NFKB1 IL9 TRBV5-1 TRAF3IP3 STAT6 GZMK NFATC2 CD247 NR3C1 CCL5 IL18RAP IL21 CD28 TRAV17 GIMAP1
GZMH TRBV2 CD3D IL22 ITK GBP5 IL2RB TIGIT CD69 FOXP3 TRAC TNFSF8 DOK2 TRBV6-5 CYTIP TRAV12-1 CCR4 ARHGAP30 CST7 LTBR KLRB1 CYTH4 IL4 TRAV9-2 RASAL3
IL33R GIMAP7 TNF ITGAL GZMA TRBC1 SLAMF1 IL17F ZAP70 PTGDR2 IL17RB CD4 FASLG PTPRC TRAV26-1 PRF1 IL5 TBX21 TRAV12-2 SIRPG HAVCR2 TRAV12-3 IL2 HPGDS CCR5
CCL4 CD53 CD52 IL10 KLRD1 LTA GNLY LCP2 IL2RG THEMIS GMFG IL13 IL17A GZMB CXCR4 TAGAP IL1R2 CD48 P2RY10 TRBV29-1 CCR7 SH2D1A ICOS

Gene set: T Helper Cells
